Organism: Homo sapiens
Source: Probes & Drugs

Targets (6):
- CYP2C9 (cytochrome P450 family 2 subfamily C member 9): biochemical pActivity 5.0
- AKT1 (AKT serine/threonine kinase 1): biochemical pActivity 7.54; cellular pActivity 8.85
- AKT2 (AKT serine/threonine kinase 2): biochemical pActivity 8.22
- RPS6KB1 (ribosomal protein S6 kinase B1): biochemical pActivity 6.92
- GSK3B (glycogen synthase kinase 3 beta): cellular pActivity 5.85
- CYP2D6 (cytochrome P450 family 2 subfamily D member 6 (gene/pseudogene)): biochemical pActivity 6.09

Compound: CCT128930
